S-methylmethionine-homocysteine S-methyltransferase activity
Saccharomyces cerevisiae S288C, Gene Ontology annotations

Catalysis of the reaction: S-methyl-L-methionine + L-homocysteine = 2 L-methionine + H+.

Identifier: GO:0061627
Parent terms: is a S-methyltransferase activity
Aspect: molecular function
Evidence codes: IEA electronic annotation

Genes annotated directly (2):
- MHT1 (S-adenosylmethionine-homocysteine S-methyltransferase MHT1): enables, IEA
- SAM4 (S-adenosylmethionine-homocysteine S-methyltransferase SAM4): enables, IEA
